forelimb digit mesenchyme
Mus musculus, Alliance of Genome Resources curated wild-type expression

Identifier: EMAPA:32645
Parent terms: is a hand mesenchyme; is a digit mesenchyme; part of forelimb digit
Child terms with annotated genes: forelimb digit 1 mesenchyme (15); forelimb digit 2 mesenchyme (23); forelimb digit 3 mesenchyme (23); forelimb digit 4 mesenchyme (16); forelimb digit 5 mesenchyme (8); forelimb digit cartilage condensation (38); forelimb digit pre-cartilage condensation (25)
Aspect: anatomical structure

Genes expressed here (67):
- Ssc5d (scavenger receptor cysteine rich family, 5 domains): (TS23, RNA in situ) PMID:34150754
- Pcsk5 (proprotein convertase subtilisin/kexin type 5): (TS20, RNA in situ) PMID:8698813
- Zfp704 (zinc finger protein 704): (TS22, knock-in reporter) PMID:17693064
- Bmp2 (bone morphogenetic protein 2): (TS20, RNA in situ) PMID:8698813
- Dcx (doublecortin): (TS20, knock-in reporter) PMID:21162077
- Cyp26b1 (cytochrome P450, family 26, subfamily b, polypeptide 1): (TS20, RNA in situ) PMID:11744378
- Sostdc1 (sclerostin domain containing 1): (TS20, knock-in reporter) PMID:23994639
- Nell2 (NEL-like 2): (TS21, RNA in situ) PMID:33497014
- Trps1 (transcriptional repressor GATA binding 1): (TS24, RNA in situ) PMID:14516672; (TS22, RNA in situ) PMID:14516672
- Tshz1 (teashirt zinc finger family member 1): (TS21, RNA in situ) PMID:10704881
- Fgf7 (fibroblast growth factor 7): (TS24, RNA in situ) PMID:8186145
- Gas1 (growth arrest specific 1): (TS22, knock-in reporter) PMID:36265686
- Boc (BOC cell adhesion associated, oncogene regulated): (TS22, knock-in reporter) PMID:36265686
- Fmod (fibromodulin): (TS23, RNA in situ) PMID:34150754
- Foxj3 (forkhead box J3): (TS20, RNA in situ) PMID:15366017
- Ano6 (anoctamin 6): (TS21, RNA in situ) PMID:33497014
- Unc5c (unc-5 netrin receptor C): (TS20, RNA in situ) PMID:12351186; (TS21, RNA in situ) PMID:12351186
- Hoxd12 (homeobox D12): (TS20, RNA in situ) PMID:19248778; (TS22, RNA in situ) PMID:11850178
- Mecom (MDS1 and EVI1 complex locus): (TS25, RNA in situ) PMID:34995520; (TS23, RNA in situ) PMID:34995520; 1 more
- Stc1 (stanniocalcin 1): (TS20, immunohistochemistry) PMID:11691643
- Sall1 (spalt like transcription factor 1): (TS21, RNA in situ) PMID:11404093; (TS22, RNA in situ) PMID:11404093
- Ccn1 (cellular communication network factor 1): (TS21, immunohistochemistry) PMID:9441684
- 9530018H14Rik (RIKEN cDNA 9530018H14 gene): (TS21, RNA in situ) PMID:26633036
- Pappa (pregnancy-associated plasma protein A): (TS21, RNA in situ) PMID:14973274
- Ecm1 (extracellular matrix protein 1): (TS25, immunohistochemistry) PMID:11165938
- Col10a1 (collagen, type X, alpha 1): (TS21, immunohistochemistry) PMID:40429791
- Eya4 (EYA transcriptional coactivator and phosphatase 4): (TS20, RNA in situ) PMID:9887327
- Hoxa13 (homeobox A13): (TS22, RNA in situ) PMID:11850178; (TS21, RNA in situ) PMID:15342482; 1 more
- Gli2 (GLI-Kruppel family member GLI2): (TS21, RNA in situ) PMID:10631181
- Cdh5 (cadherin 5): (TS23, RNA in situ) PMID:33347679
- Dach1 (dachshund family transcription factor 1): (TS21, RNA in situ) PMID:9651501
- Scx (scleraxis scleraxis bHLH transcription factor): (TS22, RNA in situ) PMID:14568104
- Sox9 (SRY (sex determining region Y)-box 9): (TS20, RNA in situ) PMID:16408284; (TS20, RNA in situ) PMID:23913870
- Dbx2 (developing brain homeobox 2): (TS21, RNA in situ) PMID:33497014; (TS21, RNA in situ) PMID:8798145; 1 more
- Gli1 (GLI-Kruppel family member GLI1): (TS21, RNA in situ) PMID:10631181; (TS21, RNA in situ) PMID:11850178
- Ano5 (anoctamin 5): (TS22, RNA in situ) PMID:17418107
- Gli3 (GLI-Kruppel family member GLI3): (TS21, RNA in situ) PMID:10631181
- Nog (noggin): (TS24, RNA in situ) PMID:11850178
- Lmx1b (LIM homeobox transcription factor 1 beta): (TS24, RNA in situ) PMID:10767331
- Lhx9 (LIM homeobox protein 9): (TS24, RNA in situ) PMID:9880598
- Wnt11 (WNT family member 11): (TS20, RNA in situ) PMID:7547479
- Myb (Myb proto-oncogene, transcription factor): (TS22, immunohistochemistry) PMID:25845979
- Tead3 (TEA domain family member 3): (TS25, RNA in situ) PMID:9502435
- Por (cytochrome p450 oxidoreductase): (TS20, RNA in situ) PMID:10633870
- Bmpr1b (bone morphogenetic protein receptor, type 1B): (TS21, RNA in situ) PMID:10631181
- Sox11 (SRY (sex determining region Y)-box 11): (TS21, RNA in situ) PMID:9632656
- Hoxd13 (homeobox D13): (TS24, RNA in situ) PMID:11850178; (TS21, RNA in situ) PMID:11850178; 3 more
- Pcsk6 (proprotein convertase subtilisin/kexin type 6): (TS20, RNA in situ) PMID:8698813
- Appl2 (adaptor protein, phosphotyrosine interaction, PH domain and leucine zipper containing 2): (TS23, RNA in situ) PMID:21267068
- Tnmd (tenomodulin): (TS23, RNA in situ) PMID:34150754
- Kera (keratocan): (TS23, RNA in situ) PMID:34150754
- Ihh (Indian hedgehog): (TS21, RNA in situ) PMID:10631181; (TS21, RNA in situ) PMID:10495271; 3 more
- Slit2 (slit guidance ligand 2): (TS22, RNA in situ) PMID:10349621; (TS20, RNA in situ) PMID:10349621; 1 more
- Nes (nestin): (TS21, immunohistochemistry) PMID:9084133
- Hoxd11 (homeobox D11): (TS20, RNA in situ) PMID:19248778; (TS22, RNA in situ) PMID:11850178
- Unc5d (unc-5 netrin receptor D): (TS21, RNA in situ) PMID:12351186
- Gdf5 (growth differentiation factor 5): (TS21, RNA in situ) PMID:9012517; (TS21, RNA in situ) PMID:10631181; 7 more
- Htra3 (HtrA serine peptidase 3): (TS23, RNA in situ) PMID:34150754
- Zfp185 (zinc finger protein 185): (TS23, RNA in situ) PMID:34150754
- Bmp4 (bone morphogenetic protein 4): (TS21, RNA in situ) PMID:10075839; (TS22, RNA in situ) PMID:11850178; 3 more
- Msx1 (msh homeobox 1): (TS23, RNA in situ) PMID:2565810
- Prrx1 (paired related homeobox 1): (TS21, RNA in situ) PMID:34995520; (TS23, RNA in situ) PMID:34995520; 1 more
- Bmp7 (bone morphogenetic protein 7): (TS20, RNA in situ) PMID:8698813
- Prickle1 (prickle planar cell polarity protein 1): (TS20, RNA in situ) PMID:23913870
- Mmp9 (matrix metallopeptidase 9): (TS23, RNA in situ) PMID:8132709
- Stra6 (stimulated by retinoic acid gene 6): (TS21, RNA in situ) PMID:8792610
- Igf2 (insulin-like growth factor 2): (TS20, RNA in situ) PMID:9685224

Further genes annotated to more specific terms (46):
Sned1, Eomes, Tbx2, Podn, Ntm, Rarg, Cpxm1, Utrn, Extl1, Runx3, Papss2, Adam12, Foxc1, Irx1, Fgfr1, Rab28, Pcna, Sec16b, Cdon, Wnt5b, Cytl1, Six1, Mir140, Igfbp5, Nedd9,
Tcf7l2, Zim1, Ofcc1, Enpp2, Col8a1, Fgfr2, Foxf2, Thsd7a, Rara, Runx2, Igf1r, Ptch1, Il16, Dvl2, Bcl2, Axin2, Wnt5a, Rspo3, Col2a1, Bnip3, Spred2
